Organism: Sus scrofa
Source: Gene Ontology annotations
Aspect: cellular component
Evidence codes: IBA biological aspect of ancestor; IEA electronic annotation; ISS sequence or structural similarity

Genes annotated directly (7):
- MYO9B (myosin IXB): is active in, IBA
- NME2 (NME/NM23 nucleoside diphosphate kinase 2): located in, ISS; IEA
- ARHGAP18 (Rho GTPase activating protein 18): part of, IEA
- VIL1 (villin 1): located in, IEA; ISS
- MYO6 (myosin VI): is active in, IBA | located in, IEA; ISS
- SCIMP (SLP adaptor and CSK interacting membrane protein): colocalizes with, IEA
- LIMA1 (LIM domain and actin binding 1): located in, IEA; ISS

Genes annotated directly: located in, IEA (53):
- ITGB1 (integrin subunit beta 1)
- MYO10 (myosin X)
- AVIL (advillin)
- RINL (Ras and Rab interactor like)
- PDLIM7 (PDZ and LIM domain 7)
- MTMR14 (myotubularin related protein 14)
- PLCG1 (phospholipase C gamma 1)
- PTK6 (protein tyrosine kinase 6)
- CARMIL2 (capping protein regulator and myosin 1 linker 2)
- DBNL (drebrin like)
- ATP6V1B2 (ATPase H+ transporting V1 subunit B2)
- ROCK1 (Rho associated coiled-coil containing protein kinase 1)
- CTTN (cortactin)
- FGD1 (FYVE, RhoGEF and PH domain containing 1)
- CD2AP (CD2 associated protein)
- KNSTRN (kinetochore localized astrin (SPAG5) binding protein)
- MTM1 (myotubularin 1)
- MYO5A (myosin VA)
- WIPF1 (WAS/WASL interacting protein family member 1)
- A0A8D1E428
- C2CD5 (C2 calcium dependent domain containing 5)
- FRMD4B (FERM domain containing 4B)
- TNFRSF12A (TNF receptor superfamily member 12A)
- AMOT (angiomotin)
- PALLD (palladin, cytoskeletal associated protein)
- KIF18A (kinesin family member 18A)
- RAB5A (RAB5A, member RAS oncogene family)
- EZR (ezrin)
- MYH9 (myosin heavy chain 9)
- IQGAP1 (IQ motif containing GTPase activating protein 1)
- NF2 (NF2, moesin-ezrin-radixin like (MERLIN) tumor suppressor)
- PODXL (podocalyxin like)
- WASF2 (WASP family member 2)
- S100A6 (S100 calcium binding protein A6)
- TLN2 (talin 2)
- RASA1 (RAS p21 protein activator 1)
- FGD2 (FYVE, RhoGEF and PH domain containing 2)
- PDGFRB (platelet derived growth factor receptor beta)
- TLR4 (toll like receptor 4)
- TRPM7 (transient receptor potential cation channel subfamily M member 7)
- RAB40B (RAB40B, member RAS oncogene family)
- SAMSN1 (SAM domain, SH3 domain and nuclear localization signals 1)
- CDK6 (cyclin dependent kinase 6)
- CYTH3 (cytohesin 3)
- ARAP3 (ArfGAP with RhoGAP domain, ankyrin repeat and PH domain 3)
- MKLN1 (muskelin 1)
- CAPG (capping actin protein, gelsolin like)
- BAIAP2 (BAR/IMD domain containing adaptor protein 2)
- ARAP1 (ArfGAP with RhoGAP domain, ankyrin repeat and PH domain 1)
- TLN1 (talin 1)
- NCKAP1 (NCK associated protein 1)
- CSPG4 (chondroitin sulfate proteoglycan 4)
- SH2B2 (SH2B adaptor protein 2)

Genes annotated directly: is active in, IBA | located in, IEA (4):
ARF6, INPP5J, ITGB1BP1, ASAP3

Further genes annotated to more specific terms (62):
- ABCA7 (ATP binding cassette subfamily A member 7)
- ADAM17 (ADAM metallopeptidase domain 17)
- ADGRE3 (adhesion G protein-coupled receptor E3)
- AIF1 (allograft inflammatory factor 1)
- AIF1L (allograft inflammatory factor 1 like)
- APC (APC regulator of WNT signaling pathway)
- APPL2 (adaptor protein, phosphotyrosine interacting with PH domain and leucine zipper 2)
- ARF4 (ADP ribosylation factor 4)
- ARHGEF2 (Rho/Rac guanine nucleotide exchange factor 2)
- BMX (BMX non-receptor tyrosine kinase)
- CFL1 (cofilin 1)
- CIB1 (calcium and integrin binding 1)
- CIB3 (calcium and integrin binding family member 3)
- CIB4 (calcium and integrin binding family member 4)
- DIAPH1 (diaphanous related formin 1)
- DLC1 (DLC1 Rho GTPase activating protein)
- EEF1A1 (eukaryotic translation elongation factor 1 alpha 1)
- EPB41L5 (erythrocyte membrane protein band 4.1 like 5)
- EPHA2 (EPH receptor A2)
- EPS8 (EGFR pathway substrate 8, signaling adaptor)
- EPS8L1 (EPS8 signaling adaptor L1)
- EPS8L2 (EPS8 signaling adaptor L2)
- ERBB2 (erb-b2 receptor tyrosine kinase 2)
- FAM3D (FAM3 metabolism regulating signaling molecule D)
- FGR (FGR proto-oncogene, Src family tyrosine kinase)
- HIP1R (huntingtin interacting protein 1 related)
- IFIT5 (interferon induced protein with tetratricopeptide repeats 5)
- ITGA5 (integrin subunit alpha 5)
- ITGAV (integrin subunit alpha V)
- ITGB3 (integrin subunit beta 3)
- JCAD (junctional cadherin 5 associated)
- KANK1 (KN motif and ankyrin repeat domains 1)
- LOC100516957 (adhesion G protein-coupled receptor E2)
- LOC100518417 (adhesion G protein-coupled receptor E2)
- LOC110259331 (adhesion G protein-coupled receptor E2)
- MACF1 (microtubule actin crosslinking factor 1)
- MTMR9 (myotubularin related protein 9)
- MYO1C (myosin IC)
- NME1 (NME/NM23 nucleoside diphosphate kinase 1)
- PACSIN1 (protein kinase C and casein kinase substrate in neurons 1)
- PACSIN2 (protein kinase C and casein kinase substrate in neurons 2)
- PDPN (podoplanin)
- PDXP (pyridoxal phosphatase)
- PIP5K1A (phosphatidylinositol-4-phosphate 5-kinase type 1 alpha)
- PLA2G4F (phospholipase A2 group IVF)
- PLCG2 (phospholipase C gamma 2)
- PLEKHO1 (pleckstrin homology domain containing O1)
- PPP1R9B (protein phosphatase 1 regulatory subunit 9B)
- PSD (pleckstrin and Sec7 domain containing)
- PSD2 (pleckstrin and Sec7 domain containing 2)
- PSD3 (pleckstrin and Sec7 domain containing 3)
- PTPRJ (protein tyrosine phosphatase receptor type J)
- RASGRP2 (RAS guanyl releasing protein 2)
- RHOA (ras homolog family member A)
- RIGI (RNA sensor RIG-I)
- SH3BGRL3 (SH3 domain binding glutamate rich protein like 3)
- SH3YL1 (SH3 and SYLF domain containing 1)
- SPRY2 (sprouty RTK signaling antagonist 2)
- SRC (SRC proto-oncogene, non-receptor tyrosine kinase)
- SYNJ2 (synaptojanin 2)
- TESC (tescalcin)
- WWC1 (WW and C2 domain containing 1)

GO term: ruffle
Projection at the leading edge of a crawling cell; the protrusions are supported by a microfilament meshwork.
Identifier: GO:0001726
Parent terms: is a plasma membrane bounded cell projection; part of cell leading edge
Child terms with annotated genes: ruffle membrane (65)
